Cell type: Monocyte, Lung
Species: Homo sapiens
Database: CellMarker 2.0
Cell Ontology: CL:0000576
Papers: Plasmacytoid monocytes appear in the bronchoalveolar lavage: differences between smokers and nonsmokers. Experimental lung research 1999 (PMID 10188108) | Enhanced antigen presenting and T cell functions during late-phase allergic responses in the lung. Clinical and experimental allergy : journal of the British Society for Allergy and Clinical Immunology 2017 (PMID 29105205) | Proliferating SPP1/MERTK-expressing macrophages in idiopathic pulmonary fibrosis. The European respiratory journal 2019 (PMID 31221805) | Single-cell analysis reveals fibroblast heterogeneity and myofibroblasts in systemic sclerosis-associated interstitial lung disease. Annals of the rheumatic diseases 2019 (PMID 31405848) | Origin and ontogeny of lung macrophages: from mice to humans. Immunology 2019 (PMID 31715003) | scRNA-seq assessment of the human lung, spleen, and esophagus tissue stability after cold preservation. Genome biology 2020 (PMID 31892341) | Human Lung Conventional Dendritic Cells Orchestrate Lymphoid Neogenesis during Chronic Obstructive Pulmonary Disease. American journal of respiratory and critical care medicine 2020 (PMID 32255375) | Single-cell landscape of bronchoalveolar immune cells in patients with COVID-19. Nature medicine 2020 (PMID 32398875)
Tissue: Lung
Condition: normal

Marker genes (35):
- APOBEC3A (apolipoprotein B mRNA editing enzyme catalytic subunit 3A): experiment (PMID 34603282)
- CCR2 (C-C motif chemokine receptor 2): experiment (PMID 34914922)
- CD14 (CD14 molecule): experiment (PMID 29105205, 31221805, 31892341, 32255375, 32398875, 32477331, 32810439, 33339555, 34603282)
- CD36 (CD36 molecule (CD36 blood group)): experiment (PMID 10188108)
- CD68 (CD68 molecule): experiment (PMID 10188108, 32810439)
- CSF1R (colony stimulating factor 1 receptor): experiment (PMID 32603599)
- CXCL10 (C-X-C motif chemokine ligand 10): experiment (PMID 32810439)
- CXCL17 (C-X-C motif chemokine ligand 17): experiment (PMID 33717172)
- FABP4 (fatty acid binding protein 4): experiment (PMID 31405848)
- FCER1G (Fc epsilon receptor Ig): experiment (PMID 34127431)
- FCGR1A (Fc gamma receptor Ia): reported as CD64; review (PMID 31715003)
- FCGR3A (Fc gamma receptor IIIa): reported as CD16; experiment (PMID 32810439)
- FCN1 (ficolin 1): experiment (PMID 31405848, 31892341, 32398875, 33339555)
- FN1 (fibronectin 1): experiment (PMID 32810439)
- FPR3 (formyl peptide receptor 3): experiment (PMID 33339555)
- HLA-DR: experiment (PMID 32810439, 35058936); review (PMID 31715003)
- IL1B (interleukin 1 beta): experiment (PMID 31221805, 31405848, 32603599)
- IL1R2 (interleukin 1 receptor type 2): experiment (PMID 31221805, 31405848)
- INHBA (inhibin subunit beta A): experiment (PMID 31405848)
- INSIG1 (insulin induced gene 1): experiment (PMID 31221805)
- ITGAM (integrin subunit alpha M): experiment (PMID 32810439, 35058936); review (PMID 31715003)
- ITGAX (integrin subunit alpha X): experiment (PMID 35058936); review (PMID 31715003)
- Ly6C: experiment (PMID 33033147)
- Ly6G: experiment (PMID 33033147)
- MAFB (MAF bZIP transcription factor B): experiment (PMID 33339555)
- NUPR1 (nuclear protein 1, transcriptional regulator): experiment (PMID 32810439)
- OSM (oncostatin M): experiment (PMID 31221805)
- S100A4 (S100 calcium binding protein A4): experiment (PMID 35213222)
- S100A8 (S100 calcium binding protein A8): experiment (PMID 32398875)
- S100A9 (S100 calcium binding protein A9): reported as MRP14; experiment (PMID 34914922)
- SERPING1 (serpin family G member 1): experiment (PMID 31405848)
- THBS1 (thrombospondin 1): experiment (PMID 31221805)
- TLR2 (toll like receptor 2): experiment (PMID 32603599)
- TYROBP (transmembrane immune signaling adaptor TYROBP): experiment (PMID 34127431)
- VCAN (versican): experiment (PMID 31892341)
